frontal cortex
Mus musculus (genes given as human orthologs), Harmonizome dataset Allen Brain Atlas Adult Mouse Brain Tissue Gene Expression Profiles

Front part of the brain, involved in planning, organizing, problem solving, selective attention, personality and a variety of higher cognitive functions including behavior and emotions. (BRENDA Tissue and Enzyme Source Ontology, BTO_0000484)

Set type: tissue
Association: gene-tissue associations by differential expression of gene across tissues
Measurement: gene expression by in situ hybridization

High expression (281):
ZNF43, DLGAP1, IMP3, LIN7B, PPP1R21, CYFIP2, PPME1, EIF3C, PCSK2, FAM131B, ATRX, PSMC3, MRPL38, TRAK2, ARPP19, WDR48, TMEM45A, KCNV1, NOL4, BRK1, PCLO, TMEM14A, TTLL11, GAPDH, DPY19L1,
OPCML, SORL1, SHANK2, PGK1, SRPK2, MELK, VAPA, PRADC1, HNRNPU, CAMSAP2, PAK1, PAK5, CYRIB, TUBGCP6, R3HDM4, TECPR2, STAP1, LRRC4C, CASC3, SH3BGRL3, UQCC4, NAPA, SEL1L, NT5C, ABCD2,
TMEM63C, FHOD3, OXSM, NLGN1, TMEM42, NDRG3, DMAC1, ADGRL1, PRKAR1B, AMDHD1, BOD1, DLGAP2, BCAS2, CTU1, RAB1A, ZDHHC24, EPHB6, GIPC1, ATG9A, CHRM3, USP12, MAN1C1, ABHD14A, CACNG3, TPR,
IRF2BPL, EPOP, RAB6A, UXS1, CHMP7, FGFR1OP2, HSPBP1, SUSD5, CAPN5, PSMD8, C15orf40, MLLT3, GATAD2B, RPAP3, LDLRAD4, PPP1R37, OIP5, ACVR1B, MYO18A, GK5, CDH10, ATP6V0C, CTNND2, CGGBP1, CREG2,
SV2B, GRK6, TNNC1, KLF10, RBM34, PRKCB, PIP4K2A, KIAA1549L, KCNH7, RAD52, STARD8, GFRA2, TPPP, UBE2E1, CDC26, TNFRSF8, H1-3, CELSR2, ATP2A2, GNL1, GOLGA2, TRPV2, PGM2L1, UBE2E2, INTS15,
TMEM151A, EVI5, MRPL48, GNB1, KCNB1, VMO1, CACNB1, BMP1, RNF8, CORO1B, TM4SF5, RAPGEF1, BSN, CETN1, KATNAL1, SMIM7, CBX6, ARHGAP32, TRUB2, NCBP2, RAB11FIP2, MRAS, DNASE1L2, MYBPHL, LACTB2,
HKDC1, TNFRSF11A, KRT77, GCFC2, VMP1, TSPAN5, LY6E, ADAP1, TTC13, C2orf69, GABRA1, HCFC2, ITPA, ANTXRL, MYL4, FBXO22, PDAP1, KALRN, C17orf67, RAPH1, FSCN1, SHISA5, MARCHF6, EGLN1, MYO9A,
BORCS6, SHISA4, VPS45, GINS1, POLDIP2, ANGEL1, SMTNL1, ACAP3, ATP1A1, LIMCH1, PPM1K, OLFM2, ADAM15, TTC9B, ZNF260, ST6GAL2, SLC39A10, FYRD1, ARNT2, LMTK2, PCNX2, DNAJC14, UBR3, CATSPERZ, SMAP1,
NUDT3, UBE2B, ZWINT, ROCK1, UBQLN4, TNFAIP6, CASK, QTMAN, TMED9, DUSP3, ZNF416, SCUBE1, CTNNA2, ZNF771, CASP16P, DPP3, PEBP1, DACT2, TXN2, PRICKLE1, TFEC, PSMB10, ARL16, POLR2G, ADNP,
TNPO2, RTN4RL2, RB1, AP4S1, HERC3, ZDHHC8, CHD5, STARD3, FRRS1L, HACE1, KLHL2, EID2, ATP6V1D, ZDHHC16, UBTD2, SNUPN, TMEM121, SPIN1, SPTAN1, ZNF143, PEX26, SLC9A9, ADCY2, IL1RAPL2, GNL2,
MTERF2, SPPL2C, IL17RA, DMGDH, RNF216, G2E3, PACS1, DKKL1, PPID, KIAA0319, SNX13, RNF126, PPP2R2C, KBTBD12, ATP6V1G2, DNAJA2, EXTL1, WWC1, CDK8, UNC50, POP5, TYROBP, OR56A3, MAGI2, NRN1,
FXYD7, TEX28, VPS8, EVC2, MIB1, RALGAPA1

Low expression (428):
RTEL1, CPT1A, SLC6A3, LRRC52, ZNF423, CFAP206, TMPRSS11D, TACR3, MAGEH1, MLANA, OR1N2, DSCAM, NR2E3, HCAR2, EPGN, CEP70, GJD3, LAT, ERMAP, UGT2B28, ANXA9, MUSTN1, SLC6A16, NR1H3, SLC67A1,
CDK20, VWA1, PTPN18, KCNJ16, SEMA3B, LRRC69, IGF2, A2M, CATSPERB, ASTL, GRIN2D, HOXD10, CCDC137, HIGD1A, IFRD2, CA9, SLC18A1, DSG3, LMBR1L, GPC4, IZUMO3, ZBTB14, EMG1, SLC6A4, LY75,
CAV1, RYR3, ASPN, FBLN1, G3BP1, ESYT1, INTS9, AK8, C3AR1, MSX1, FAM227B, MKI67, TULP4, GPHN, BTD, CYP26B1, ANKRD65, RXRB, KCTD5, MYBL1, HOPX, NR4A2, STK32A, C6orf141, SHCBP1L,
FGFR4, IRAG1, LRRC1, CLEC12A, LMO1, SLC24A1, TBC1D12, OXT, PBX1, VAV1, RSU1, KANK2, ELF2, EPHX3, TNNI3, ANXA2, DNALI1, RPUSD4, RANBP6, LAD1, CD81, MMP28, NRF1, LMO2, RNF152,
DTL, FAM217A, SLC34A3, RCAN3, SLC13A1, ZNF263, SDR16C5, PNCK, STX18, ARL9, ZP2, SLC2A5, GJA1, OR4C3, NFYC, RWDD2B, FAM76B, CASQ1, RAB3IL1, IZUMO1, NEK5, CATSPERG, MBD5, CENPQ, IFT70A,
NR3C2, PDGFRB, SLC29A1, HAND1, LMX1B, WDR55, SLC6A18, HEPACAM, KLKB1, CBFB, TEKT1, SLC6A9, GALR1, PRSS37, GNPNAT1, MMP8, ECE2, ARTN, SLC6A12, ATP5PF, R3HDML, COPB2, CXCL10, MAGEL2, TAS2R42,
MAGEE2, PAPSS2, AAMDC, PPOX, GLTP, BLOC1S5, C5, KCNJ13, REC8, BLMH, NUTF2, NPBWR1, PLXDC1, APEH, C2CD2, MPDU1, CD300LF, RGS1, SNX22, SOX10, NDUFV3, ZHX3, CHRM5, CLPTM1L, GNG13,
SGCG, TMEM219, SIAH3, TYRP1, CLCA1, GCNT3, BCAN, RHOG, RCL1, IMMP2L, MICU2, SPARC, PFKFB1, IRF6, PIGP, RSAD2, FBXO5, ORC3, GLO1, LDLR, KICS2, MED8, TAAR5, GLUL, ETS1,
TAS2R60, EML6, IGSF10, SLC18A2, CENPF, DENND5A, NAGA, EVPL, PLCD1, NGFR, KIF5B, PLA2G7, ENKD1, NIPSNAP3A, CDS2, PRRX2, NEK2, CD248, VPREB3, CYSLTR1, OS9, SLCO1B3, BTG1, PHGDH, COL6A6,
KRT25, ZNF219, ENO4, ALKBH3, ENTREP1, DCTD, DNAI7, ABHD14B, SLC4A4, OR6S1, ATF3, CNTFR, TBPL2, TRPC4AP, GGN, DAAM2, TMLHE, POFUT2, SERPING1, APP, FRMD4A, CEP41, RHBG, CYP7A1, ADCY4,
SPINK8, QKI, DDX39A, GJC3, TGFB3, RBPMS2, ST8SIA4, PLEKHG3, IRF1, HMGCS2, ATPSCKMT, RLIG1, UNC93A, GJD4, MSTO1, OR11H6, CLIC6, ADCY7, UBN2, CHRNA1, MRPS22, CLDN5, CDHR4, PLEKHG2, CEACAM1,
CIAO1, CGNL1, PTGDS, ASCL2, CIDEB, IRAK3, NKAIN4, MR1, GPR63, TM2D3, FEZ1, MGP, SLC19A1, IMPG1, PICALM, FGF2, TMEM63A, SPMIP10, SLAMF9, LHX1, PRPF4, TCF7L2, OTP, STMN4, CHST2,
BTLA, GNB2, TAS2R1, PLLP, MAD1L1, PACS2, FNTA, IL27RA, CLDN1, SLC38A4, RHCG, LGALS2, OR51A7, RNF213, PELO, OLFML1, LGALS9B, SFPQ, ETFA, PAX3, TPPP3, CLU, PLP1, RET, ZBTB20,
MFSD6L, FFAR2, ACSM2A, GBX2, IRAK1, MTSS2, A1CF, SLC4A2, PARD6G, SLC36A4, RNF128, PDILT, ALDOC, WDR72, DDX51, TRPM3, CCNE2, ARRDC3, SLC5A3, DTNA, CMTM7, CLDN10, CBLIF, ATP5MC1, IL18RAP,
CLVS2, SEMA4G, TAS1R1, TOP2A, GALNT1, PIWIL4, ATAD2B, ATP13A5, FSTL1, CYB561A3, MACROD1, SFT2D2, JUN, CORO1C, ZFX, SLC4A7, ATP11A, RASSF2, JUNB, TSPO, SLC39A11, PLTP, CFDP1, NDRG1, UBXN10,
ABAT, CEP120, TMED4, FGD5, LYPD4, SEMA6D, OPTN, FASTKD4, COL5A2, SHISA2, TSPAN2, CTPS1, PAPOLA, RELA, NGDN, OLIG1, CACHD1, ITGB1BP1, NTS, MBP, CCL19, ASGR1, ICAM1, SLC43A1, A1BG,
CSTB, C1QL2, ETFRF1, SPO11, CARHSP1, GAS1, BLOC1S4, TESPA1, NPM3, RPL14, ATP2C1, DPPA4, SERINC5, AQP4, YTHDF2, SUSD3, TEKT4, SLC9A7, PGM3, PHKB, QDPR, EFEMP2, POU2AF1, DNAH10, FGD6,
FBXW8, EPS8L1, CRB1
